Gene set: 12917485-Table6
Species: Homo sapiens
Database: Harmonizome dataset GeneSigDB Published Gene Signatures
Study: PMID:12917485
Link: http://genesigdb.org/genesigdb/signaturedetail.jsp?signatureId=12917485-Table6
Set type: PubMedID
Association: gene-PubMedID associations by PubMedID of publication reporting gene signature
Measurement: association by data aggregation

Genes (465):
NRAP, FURIN, OBSL1, RALB, ANOS1, DCTD, PPP2R3A, BNIP3L, CD37, PRKAR1A, SRARP, CNOT9, CORO1A, CLIP3, IL6ST, COG2, DPP6, ADAM15, TTYH3, ZBTB18, CCNE1, IL7, FEN1, FAM13A, PNOC,
IRS1, AIM2, ENPP1, LRP8, HCK, SEMA3C, ESR1, ITGB5, RPL27A, CDK7, TNFRSF25, MUC1, CEACAM5, POPDC2, PTPRS, SETD7, PLAUR, CSNK1G2, CXCL10, SEC24C, RHOB, TSG101, POLR2K, MAP3K14, VAMP2,
NFATC3, UQCRQ, RARG, CSK, MS4A1, XPA, UCHL1, HSPA1B, CXCR4, HMGA1, ARPC2, SELL, CLK2, TAF12, IMPDH1, SRSF5, IFI27, NHERF1, MPND, STARD10, CD180, DMWD, ARL4C, FERMT3, STK38,
FAS, CYP4B1, HLA-DQA1, BCL2, DHX34, NFATC1, GLT8D1, FOXC1, HLA-A, CD46, EIF3G, SFRP1, IFI16, OAS1, KHNYN, SNAPC2, PLEK, UBE2D3, PELI1, LYZ, SLAMF1, MSN, COCH, VGLL4, PDE7A,
ELF4, BIRC3, CASP10, RRP1B, TUT4, ME1, MFGE8, DRG1, STRA13, CASTOR3P, FABP5, PTPRC, LRBA, IRAK1, PDHA1, IL15RA, MORF4L2, CDC25B, PAK1, STK39, MYC, GMFB, PSMB9, PDCD4, NFATC4,
LTA, ERI3, CD3D, PPP3CB, IMPACT, RALGAPA1, WWP1, CX3CL1, RAB6A, CYTH4, TULP4, BCAT2, CDC20, S100A12, ASF1A, MMP9, KLK5, SDC4, MIDEAS, TRIM29, SOCS2, CDK5, MAP2K6, ZCCHC9, MYO6,
SOX4, MYB, CCL19, SYK, PTPRA, UCP2, PFKP, CNTD1, GOLGB1, ITGA5, CTNNA1, THY1, MT1X, C18orf32, PRKCB, MST1R, ELP2, CITED2, NHERF2, MYBL2, MMP7, EPHB6, NPY1R, IRF7, LDLRAD4,
WFDC2, ITM2C, CXCR2, ASAH1, KLF6, HS3ST1, HNRNPH2, GMPS, C4A, CREBBP, MRPS12, LMNB2, GAMT, NMI, FUCA1, FTH1, DRAP1, PLA2G7, SLC7A5, ZMYND11, HACD3, ATF4, CDK16, SOD2, C1QC,
TUBB, RETREG3, POSTN, LAD1, SLC39A6, LYN, BSG, COL9A3, NFIB, CDK2AP1, ADSL, IFT46, PLIN3, CHI3L1, BCL2L2, CD40, RNF103, BUB1, HSD17B4, IDO1, ACAP3, FUT8, SRPK2, SIAH2, UNC119,
NCAPH2, SDHB, PUM3, TNFAIP3, MCM3, ILK, SNX1, FRY, IL6R, PLCG2, QSOX1, ARG2, RET, FDPS, LDHB, GCSAM, SRP9, LGALS14, AKAP10, SNX14, PLK1, ITGAE, MAP2K3, ISL1, SLC15A2,
CAPN12, HLA-E, CD86, COQ6, E2F5, CPN2, CCL13, DLEU1, CP, E2F3, RPIA, DNAAF4, SRPK1, IL18R1, UCK2, FLNB, INPP5K, CCNY, LOXL2, PLAAT3, AHCYL1, EPHB3, AK2, CYTIP, RNF14,
BUD31, TPD52, FCGRT, FYN, NAA10, TRIP4, CETN3, GPM6B, CD83, RALGPS2, LOX, HNRNPA1, CLCN3, SMN1, MAN2C1, LPIN1, ATP1B3, EPC1, RBM38, BCL7B, RUBCNL, SHROOM3, HMOX1, RABEP1, CCR1,
CBS, EMP2, PTPRR, PRSS23, RAB31, WAS, TBCA, BTF3, BTG2, HMGCL, LCP1, BAP1, IL32, BHLHE40, MYBL1, IGF1, NCK1, ITGA6, MGST2, RUNX1, GATA6, HOXD1, CXCR5, SOCS1, PIGT,
PTP4A2, ST8SIA1, TRAF3, MFAP1, SLA, FADD, PTP4A1, CD38, DEFA1B, MMP1, MRPL3, AURKB, ZNF24, FABP7, CXCL9, KRT7, LIG3, NHSL3, GARS1, LSP1, TGFB3, GPX3, TRAFD1, ALDH1A3, ACP1,
XBP1, CD53, IFNGR1, GABRP, PROM1, RB1CC1, FOLR2, CD79A, PRNP, RAF1, PAG1, CXCL1, AGA, TAX1BP1, UBL4A, GSS, PPP2R5A, CLIC1, CXCL5, DSC2, TFF3, GET1, NME3, MT1H, RGS5,
TUBA4A, HLA-DQB1, BMI1, SMOX, VCAM1, RBM34, ALDH3B1, CDKN2A, NUMA1, SLK, NUTF2, FEM1B, LRRC8B, ADIRF, RPL27, MPP7, AIG1, TNK2, NR1D2, IL2RG, GBP1, NCKAP1L, RASA1, KIAA0232, ACADSB,
LRRC17, CFLAR, GATA3, TOR1A, ST6GALNAC2, GSTM2, RAB7A, ELF1, TAF1D, MAPRE2, PRDX3, PLPP3, GSTM3, H2AZ2, ID1, CACNA2D2, EDN1, DCTN1, AOC3, LAT, PLA2R1, APOBEC3B, DNAAF1, CCNG2, EIF2B5,
NOP2, WDR31, NCF1, SLC7A7, CFAP69, CALU, HDAC2, PPP2CA, HPN, GLUD1, ODC1, TRIQK, COPS8, NSF, MTM1, DUSP5, KRT6B, PTPRT, CD59, SPARC, PSME4, PDCD5, ZFP36L2, SEMA4D, PNP,
ABCD3, PAWR, CCL18, SHMT2, FASTKD4, BBOF1, PRELID1, GPD1L, CENPF, MCM6, KRT5, BCL2A1, CSF2RB, CTSC, UBXN2B
